# Alstrom Syndrome

Organism: Homo sapiens
Source: DisGeNET, all sources
Class: Disease or Syndrome

Score 0.3 or more (1):
- ALMS1 (ALMS1 centrosome and basal body associated protein)

Score below 0.1, mostly text-mined (11):
- DCTN1 (dynactin subunit 1)
- GH1 (growth hormone 1)
- GHRH (growth hormone releasing hormone)
- PLXNA2 (plexin A2)
- RHO (rhodopsin)
- MKKS (MKKS centrosomal shuttling protein)
- DYSF (dysferlin)
- SLC4A5 (solute carrier family 4 member 5)
- CDH23 (cadherin related 23)
- CEP290 (centrosomal protein 290)
- LBX2 (ladybird homeobox 2)

UMLS: C0268425
